filamentous growth
Aspergillus nidulans FGSC A4, Gene Ontology annotations

The process in which a multicellular organism, a unicellular organism or a group of unicellular organisms grow in a threadlike, filamentous shape.

Identifier: GO:0030447
Parent terms: is a growth
Child terms with annotated genes: signal transduction involved in filamentous growth (2); hyphal growth (24); filamentous growth of a population of unicellular organisms (3)
Aspect: biological process
Evidence codes: IEA electronic annotation

Genes annotated directly (1):
- snf4 (AMP-activated serine/threonine-protein kinase regulatory subunit SNF4): involved in, IEA

Further genes annotated to more specific terms (27):
- ANIA_10853 (uncharacterized protein)
- ste20
- ANIA_04570 (protein rtfA)
- chsB (chitin synthase class II)
- ANIA_08021 (protein vmaA)
- aspB (septin aspB)
- ANIA_07077 (uncharacterized protein)
- ANIA_03424 (oxysterol-binding protein related protein OSH3)
- csmB (protein csmB)
- ANIA_10647 (cytochrome P450)
- ANIA_03112 (protein ugmA)
- plkA (protein plkA)
- csmA
- ANIA_06533 (protein hypA)
- ANIA_08862 (myosin 2)
- ANIA_07041 (protein msbA)
- csnE (protein csnE)
- rhoA
- aspA (septin aspA)
- bud32 (serine/threonine protein kinase BUD32)
- pmt4 (dolichyl-phosphate-mannose-protein mannosyltransferase)
- hymA (Mo25 family protein hymA)
- pmt2 (dolichyl-phosphate-mannose-protein mannosyltransferase pmtA)
- ANIA_06037 (glucose-6-phosphate isomerase)
- chsC
- sur2 (sphingosine hydroxylase)
- mesA
